Organism: Homo sapiens
Source: miEAA, miRWalk GO mature

microRNAs (10):
- hsa-miR-10a-5p
- hsa-miR-124-3p
- hsa-miR-128-3p
- hsa-miR-146b-5p
- hsa-miR-16-5p
- hsa-miR-192-5p
- hsa-miR-215-5p
- hsa-miR-30a-5p
- hsa-miR-375-3p
- hsa-miR-449c-5p

microRNA set: GO0006663 platelet activating factor biosynthetic process
